Transcription factor: BHLHA15 (basic helix-loop-helix family member a15)
Species: Homo sapiens
Database: ChEA3 tissue library, brain
Content: genes co-expressed with the factor in samples of this tissue

Co-expressed genes (300):
LAMB3 SFN C19orf33 KRT8P18 KRT7 AREG NKX2-8 MST1R GJB3 PPAN-P2RY11 GJD3 KRTAP2-3 RHOD MT1B TRNP1 MYEOV GAL KRT80 GPRC5A SEMA4B ITPR3 EFHD2 CDKN2A SACK1H BCL9L
FLII XXBAC-BPG246D15.9 SBNO2 PLEKHG4 TMEM238 RPS6KA4 GIPC1 PKM NPBWR1 RHOF MLNR VARS1 TGM2 ICAM1 TICAM1 RP13-1032I1.10 TSSK5P EHBP1L1 CST6 SLC4A2 MYO1C ALDOA CTAGE8 MISP EVPL
SLC7A5 G6PD IRAK1 PKP3 RAVER1 KRT16P2 CLUH PFN1 ADAM15 ACTN4 S100A16 P2RY2 TAGLN2 C11orf86 PXN SHC1 CBLC MCIDAS CDA HMGA1 INTS1 ZYX EIF5A PKN1 PIEZO1
CTB-102L5.4 CAPN1 CAVIN1 ZBTB45P2 SQOR ZBTB7B PRAME LY6K NCLN FGFBP1 RP11-573D15.1 MAFK NIBAN2 EPS8L2 XAGE1A PLEC FOXE1 ARHGDIA PRSS22 TMEM259 JAG2 NACC1 LY6E FMNL1 QSOX1
CERS2 TXNRD1 STXBP2 LRRC59 FURIN PPP6R1 LRRC20 BNC1 FBXW5 PRRC2A EEF2 TRIM28 SLCO1B3 TACSTD2 HDGF GKN2 BLTP2 SMG5 SCAF1 PVR SLC75A1 CEP170B SPINT2 ITGA3 SDC1
AKT1 RAB1B BAG6 MAF1 TESK1 ANAPC2 TAP2 EIF4G1 ARHGEF5 TOR4A CAPNS1 BTBD2 MED15 EIF3B LSR OSMR ADGRG6 KIFC3 SPATA20 HPCAL1 SSH3 B3GNT3 EEF1A2 GRN NOL6
HOXC11 LASP1 MGAT4B CARM1 GANAB PRKCSH ABHD16B PTGES2 TRAF7 PSMD3 C1orf116 TEKTIP1 DVL1 PERM1 BSG AGRN TMEM54 SLC52A2 NKX2-4 SENP3 ZMIZ2 CDCP1 NFKB2 TLN1 PFKP
PLAU WDR1 GRK2 MARCHF4 U2AF2 CIZ1 MT1E PTPRF PPARD PCNX3 FLNB LMNB2 CDC37 RPS2P5 INF2 TUBB4B DAPK3 FOSL1 ATP12A PACS1 ARPC1B LOC440461 CTSZ GPC1 ACTB
HCG4P7 PYGL STRN4 LRFN4 MYOF GRB7 NBEAL2 TMEM250 DPP9 KLF16 SRXN1 CDC42EP1 RAB5C IL24 FKBP8 ATXN2L NAPRT BOP1 DCAF15 ARHGEF1 GSK3A ZNF865 HGS EIF3C SF3A2
LRP10 MFSD12 CPNE7 ACADVL MYBBP1A TMEM63B RUNX3 GPAA1 ANXA11 GNB1 UPP1 KDF1 DBNDD1 SBF1 CLPTM1 PNPLA6 MBOAT7 DLST IRF2BP1 AP2B1 CLDN3 LMF2 P4HB FASN TMEM132A
CAMSAP3 HNRNPL FSCN1 MAZ DENND1C PROSER2 DLX4 CD151 ARHGEF2 SLC16A13 OGFR ELFN2 SPINT1 LRP5 PLEKHN1 CRAT MICC KRT19 NTN4 MAP2K2 NPLOC4 LAMC2 ATP10A CIC PPP1R26
FLNC CYCSP6 CHST13 NDOR1 MSLNL POLRMT HDAC10 RANGAP1 RIC8A AC005943.2 SPDEF ATG2A PTPA NSMF OPLAH AQP3 FASTK LAMA3 KRT16P1 BCL2L1 ACTN1 GAS2L1 MELTF NYAP1 GNB2
